Organism: Homo sapiens
Source: Enrichr library Rare Diseases AutoRIF ARCHS4 Predictions
Set type: genes associated with a disease
Resource: https://amp.pharm.mssm.edu/geneshot/

Genes (200):
ABCA7, ABCD1, ADAM15, ADRM1, AKT1, AKT1S1, AMDHD2, ANAPC2, ANXA11, AP1B1, AP5B1, AP5Z1, APH1A, ARAP1, ARFGAP1, ARPC1B, ARRB2, ARRDC1, ATP13A1, CAPN1, CAPN15, CAPNS1, CDC37, CEBPB, CENPB,
CHMP1A, CLASRP, CLCN7, CLPTM1, CLUH, CNOT3, CORO1B, CPSF1, CSK, CSNK1G2, CTDSP1, CTSD, CYBA, DBNL, DCAF15, DDX54, DENND4B, DHX34, DNM2, DPP7, DUS1L, EEF1D, EFHD2, EHBP1L1, ELF4,
EML3, ERF, ESRRA, FASTK, FBRS, FBXL6, FBXW5, FHOD1, FLII, GAA, GAK, GAS2L1, GIPC1, GMIP, GNAI2, GNB2, GPAA1, GPS1, GRINA, GRK2, GRK6, GRN, HDAC10, HK3, HSF1,
IKBKG, IMPDH1, INF2, INO80E, INPPL1, INTS1, IRAK1, KIFC2, KLF16, LMF2, LRCH4, LRP10, LRRC14, MAF1, MAFK, MAN2B1, MAP3K11, MARK2, MBOAT7, MED15, MED25, MGAT1, MINK1, MOGS, MROH1,
MYO9B, NACC1, NADK, NBEAL2, NDOR1, NELFB, NEURL4, NUCB1, OAZ1, OGFR, OSCAR, PARP10, PCNX3, PES1, PGAP6, PIEZO1, PLEKHM2, PLXNB2, PNPLA6, POLRMT, PPP1R12C, PPP1R16A, PPP1R9B, PPP6R1, PRKCD,
PSMD3, PTGES2, PTPA, PXN, RAB1B, RAB35, RAB5C, RARA, REXO1, RHOT2, RNF167, RNH1, RPS6KA1, RPS6KA4, RXRA, SACK1H, SART1, SBF1, SBNO2, SCAF1, SCRIB, SCYL1, SDF4, SEPTIN9, SH3BP1,
SHARPIN, SHKBP1, SKIC2, SLC12A9, SLC25A10, SLC2A4RG, SLC38A10, SLC4A2, SLC52A2, SMARCD2, SMG5, SPATA20, SPI1, SSH3, STAT6, STRN4, STXBP2, TAF1C, TAGLN2, TAOK2, TCIRG1, TFE3, TGFB1, TKT, TMEM250,
TMEM259, TMEM63B, TPD52L2, TRABD, TRAF7, TRAPPC14, TRIM25, TTC7A, TWF2, TYK2, TYMP, U2AF2, UNC13D, UNC93B1, UPF1, VASP, VPS37C, WDR81, XAB2, ZC3H3, ZMIZ2, ZNF316, ZNF787, ZNF865, ZYX

Set: Glutathione synthetase deficiency
